PATE2
Homo sapiens, miEAA, miRTarBase mature

microRNAs (10):
- hsa-miR-21-5p
- hsa-miR-106b-5p
- hsa-miR-3691-3p
- hsa-miR-6751-3p
- hsa-miR-27b-5p
- hsa-miR-590-5p
- hsa-miR-4303
- hsa-miR-1199-5p
- hsa-miR-3646
- hsa-miR-1252-3p
